Disease: Bohring Syndrome
Species: Homo sapiens
Database: Rat Genome Database disease ontology annotations
Identifier: DOID:9001582
Synonyms: Bohring-Opitz syndrome; BOPS; C-like syndrome; Opitz trigonocephaly-like syndrome
Parent terms: is a intellectual disability; is a syndrome; is a craniosynostosis
Evidence codes: EXP inferred from experiment; IAGP association of genotype and phenotype

Genes annotated directly (2):
- ASXL1 (ASXL transcriptional regulator 1): EXP from CTD PMID:21706002; IAGP from ClinVar; IAGP from OMIM; 10 more
- KLHL7 (kelch like family member 7): IAGP from ClinVar PMID:25741868
